# extracellular matrix assembly (GO:0085029)

Organism: Danio rerio
Source: FishEnrichr library GO Biological Process GeneRIF
Set type: genes linked to the term through PubMed papers that mention both

Genes (11):
otol1a cdh5 lama1 rap1b amotl2a cdh2 gpc4 stat3 efemp2a prickle1a thbs4b
